Gene set: PMC9433698-DataSheet 1.docx-0-MAP2K4 MAP2K4
Species: Homo sapiens
Database: Enrichr library Rummagene kinases
Study: PMC9433698
Set type: gene sets mined from supplementary tables of open-access papers
Resource: https://rummagene.com/

Genes (50):
MITF, MPO, MGA, MDM4, MUC17, MAPK8IP1, MSH2, MAP3K1, MAPK8, MGMT, MNX1, MLF1, MBD1, MARK4, MECOM, MUC16, MAP3K7, MLLT11, MED12, MTAP, MAX, MAPK1, MN1, MLLT10, MSH6,
MDC1, MUC1, MSN, MRE11, MDM2, MPL, MLLT1, MTOR, MET, MED13, MEN1, MRTFA, MLH1, MUTYH, MTCP1, MARK1, AFDN, MMP2, MLLT3, MCL1, MATK, MLLT6, MUC4, MSI2, MAST4
